Organism: Caenorhabditis elegans
Source: Alliance of Genome Resources curated wild-type expression

Genes expressed here (3):
- efhc-1 (DM10 domain-containing protein): (Nematoda Life Stage, in situ reporter) PMID:30810526; (Nematoda Life Stage, expression assay) PMID:30810526
- smp-2 (Sema domain-containing protein): (Nematoda Life Stage, in situ reporter) PMID:15073148
- smp-1 (Sema domain-containing protein;Semaphorin-1A): (Nematoda Life Stage, in situ reporter) PMID:15073148

Further genes annotated to more specific terms (40):
- sop-3 (Mediator complex subunit 1;Mediator of RNA polymerase II transcription subunit 1.1)
- lov-1 (Location of vulva defective 1)
- ins-2 (putative insulin-like peptide beta-type 2)
- che-2 (WD_REPEATS_REGION domain-containing protein)
- stam-1 (Signal transducing adapter molecule 1)
- flp-17 (FMRF-Like Peptide)
- flp-6 (QQDSEVEREMM)
- arl-13 (ADP-ribosylation factor-like protein 13B)
- ceh-13 (Homeobox protein ceh-13)
- mab-7 (Protein male abnormal 7)
- mec-6 (Mechanosensory abnormality protein 6)
- ram-5 (ZP domain-containing protein)
- atp-2 (ATP synthase subunit beta, mitochondrial)
- bbs-2 (BBSome complex member bbs-2)
- osm-5 (Intraflagellar transport protein 88 homolog)
- bbs-5 (BBSome complex member bbs-5)
- cwp-5 (Coexpressed With Polycystins)
- mab-23 (DM domain-containing protein mab-23)
- dmd-3 (Doublesex- and mab-3-related transcription factor dmd-3)
- pkd-2 (Polycystin-2)
- che-13 (Intraflagellar transport protein che-13)
- bbs-8 (Tetratricopeptide repeat protein 8)
- nphp-4 (uncharacterized protein)
- osm-9 (Ion transport domain-containing protein)
- mab-20 (Semaphorin-2A)
- flp-5 (GAKFIRF-amide)
- bbs-1 (BBSome complex member BBS1)
- sin-3 (Paired amphipathic helix protein sin-3)
- plx-2 (Plexin-2)
- mab-21 (Protein male abnormal 21)
- nphp-1 (Nephrocystin-1-like protein)
- mab-3 (Protein male abnormal 3)
- daf-25 (Dauer abnormal formation protein 25)
- osm-12 (BBSome complex member bbs-7)
- arl-6 (ADP-ribosylation factor-like protein 6)
- cat-2 (Biopterin-dependent aromatic amino acid hydroxylase family profile domain-containing protein;Tyrosine 3-monooxygenase)
- unc-130 (Forkhead box protein unc-130)
- eat-20 (Abnormal pharyngeal pumping eat-20)
- klp-6 (Kinesin-like protein)
- ldb-1 (LIM domain-binding protein 1;LIM interaction domain-containing protein)

Structure: ray 7
male sensory organ, seventh from most anterior.
Identifier: WBbt:0006952
Parent terms: is a ray
Child terms with annotated genes: ray 7 left (40); ray 7 right (40)
